microRNA set: UCACUGA
Species: Rattus norvegicus
Database: miEAA, miRBase Seed family mature

microRNAs (1):
rno-miR-181b-1-3p
